# tRNA (cytidine(34)-2'-O-ribose)-methyltransferase activity

Organism: Sus scrofa
Source: Gene Ontology annotations
Aspect: molecular function
Evidence codes: IBA biological aspect of ancestor

Catalysis of the reaction: cytidine(34) in tRNA + S-adenosyl-L-methionine = 2'-O-methylcytidine(34) in tRNA + H+ + S-adenosyl-L-homocysteine.

Genes annotated directly (1):
- FTSJ1 (FtsJ RNA 2'-O-methyltransferase 1): enables, IBA

Identifier: GO:0141098
Synonyms: tRNA (cytidine 34-2'-O)-methyltransferase activity; tRNA (cytidine(34)-2'-O)-methyltransferase activity
Parent terms: is a tRNA (cytidine) methyltransferase activity
